Organism: Danio rerio
Source: Gene Ontology annotations
Aspect: cellular component
Evidence codes: IEA electronic annotation

Genes annotated directly (3):
- cltca: part of, IEA
- cltcb: part of, IEA
- cltcl1: part of, IEA

GO term: clathrin complex
A protein complex that consists of three clathrin heavy chains and three clathrin light chains, organized into a symmetrical three-legged structure called a triskelion. In clathrin-coated vesicles clathrin is the main component of the coat and forms a polymeric mechanical scaffold on the vesicle surface.
Identifier: GO:0071439
Synonyms: clathrin triskelion
Parent terms: is a membrane protein complex; part of clathrin coat
